Organism: Homo sapiens
Source: Harmonizome dataset GO Cellular Component Annotations 2015
Set type: cellular component

Genes (5):
PIK3CA, PIK3CG, PIK3R1, PIK3R5, PIK3R6

Gene list: phosphatidylinositol 3-kinase complex, class i
A phosphatidylinositol 3-kinase complex that contains a catalytic and a regulatory subunit of a phosphatidylinositol 3-kinase (PI3K) enzyme, plus one or more adaptor proteins. Class I PI3Ks phosphorylate phosphatidylinositol [PI], phosphatidylinositol-4-phosphate [PI(4)P] and phosphatidylinositol-4,5-bisphosphate [PI(4,5)P2], and are divided into subclasses A and B according to the type of adaptor subunit with which they associate. The class I PI3K subfamily of genes comprises members in vertebrates, worm and fly, but none in yeast. (Gene Ontology, GO_0097651)
Link: http://amigo.geneontology.org/amigo/term/GO:0097651
